Organism: Canis lupus familiaris
Source: Gene Ontology annotations
Aspect: biological process
Evidence codes: IEA electronic annotation; ISS sequence or structural similarity

Genes annotated directly (7):
- RHOA (ras homolog family member A): involved in, ISS
- PDPN (podoplanin): involved in, ISS
- TOR1A (torsin family 1 member A): involved in, IEA
- CD44 (CD44 molecule): involved in, ISS
- ARHGAP35 (Rho GTPase activating protein 35): involved in, ISS; IEA
- PDCD10 (programmed cell death 10): involved in, IEA
- DDR1 (discoidin domain receptor tyrosine kinase 1): involved in, IEA

Further genes annotated to more specific terms (5):
LRG1, HBEGF, PLET1, ITGA5, ARHGAP24

GO term: wound healing, spreading of cells
The migration of a cell along or through a wound gap that contributes to the reestablishment of a continuous surface.
Identifier: GO:0044319
Synonyms: cell migration involved in wound healing epiboly
Parent terms: is a cell migration; part of epiboly involved in wound healing
Child terms with annotated genes: wound healing, spreading of epidermal cells (5)
